Relations of Homo sapiens MAPRE3 in MSigDB transcription factor motif sets, through Pathway Commons

MAPRE3 has its expression controlled by BACH2; FOXA1; GATA1; GTF3A; JUN; MAZ; NFE2; NFE2L2; NRF1; PAX4; REPIN1; RFX1; SP1; SP3; TEAD1; TFAP4; TFCP2.